# Childhood Onset Dystonias

Organism: Homo sapiens
Source: DisGeNET, curated associations
Class: Disease or Syndrome

Associated genes (7):
- TOR1A (torsin family 1 member A): score 0.32; CTD; 1 papers
- KMT2B (lysine methyltransferase 2B): score 0.32; CTD; 0 papers
- THAP1 (THAP domain containing 1): score 0.31; CTD; 1 papers
- GLRA1 (glycine receptor alpha 1): score 0.30; CTD; 1 papers
- GNAL (G protein subunit alpha L): score 0.30; CTD; 1 papers
- ALDH5A1 (aldehyde dehydrogenase 5 family member A1): score 0.30; CTD; 1 papers
- PRKRA (protein activator of interferon induced protein kinase EIF2AK2): score 0.30; CTD; 1 papers

UMLS: C0752202
